Organism: Homo sapiens
Source: DSigDB
Evidence: text mining of abstracts

Genes named with it (10):
- CYGB (cytoglobin): PMID 23043184, 20940039, 22187484, 21753903, 22236574, 22244749
- CYLD (CYLD lysine 63 deubiquitinase): PMID 22539158, 21133368, 23901511, 24714959, 24126378, 21863865
- CYP2B6 (cytochrome P450 family 2 subfamily B member 6): PMID 20573718, 20573718, 23287855, 22187484, 20507171, 20176133
- CYP2C8 (cytochrome P450 family 2 subfamily C member 8): PMID 24021170, 21600194, 22774475, 22774475, 23327532, 23043184
- DNER (delta/notch like EGF repeat containing): PMID 22354183, 21349528, 23901511, 21600587, 21071146, 22047467
- KLK8 (kallikrein related peptidase 8): PMID 24948765, 23863387, 20061083, 21724207, 20556484, 24815406
- NR4A3 (nuclear receptor subfamily 4 group A member 3): PMID 22104767, 22525833, 19969414, 23123003, 24815406
- PHETA1 (PH domain containing endocytic trafficking adaptor 1): PMID 23231906, 21796287, 24633233, 21972081, 20669373, 22428990
- PON2 (paraoxonase 2): PMID 21828920, 20093002, 20138483, 20556484, 20111980, 21605969
- SNRPB (small nuclear ribonucleoprotein polypeptides B and B1): PMID 24766505, 20962404, 23270953, 24687791, 22119896

Compound: 4-Nitrophenol
